spondyloepimetaphyseal dysplasia with joint laxity type 1
Drosophila melanogaster, Alliance of Genome Resources disease annotations

A spondyloepimetaphyseal dysplasia with joint laxity characterized by vertebral abnormalities and ligamentous laxity that result in spinal misalignment and progressive severe kyphoscoliosis, thoracic asymmetry, and respiratory compromise that has material basis in homozygous or compound heterozygous mutation in the B3GALT6 gene on chromosome 1p36.33.

Identifier: DOID:0112198
Synonyms: SEMDJL1; spondyloepimetaphyseal dysplasia with joint laxity type 1, with or without fractures
Parent terms: is a autosomal recessive disease; is a spondyloepimetaphyseal dysplasia with joint laxity
Evidence codes: IEA electronic annotation

Associated genes (1):
- beta3GalTII (beta-1,3-Galactosyltransferase II): implicated via orthology, IEA based on B3GALT6 (Hsa)
